PMC4580625-pone.0138726.s006.xlsx-Immune Molecular modules-FGFR1 Mod FGFR1
Homo sapiens, Enrichr library Rummagene kinases

Study: PMC4580625
Set type: gene sets mined from supplementary tables of open-access papers
Resource: https://rummagene.com/

Genes (94):
AAK1 ABCA3 ACAD8 ADGRL1 AK1 APBA2 ARHGEF3 ATG16L1 ATP10A BCL9L BCR BICDL1 CCDC136 CCSER2 CD96 CELSR2 CHD3 CNPY4 CRY1 CTSF DLG3 DNMT1 DOCK3 DRC2 DTX3
ESYT2 EVA1C FASN FBXO32 FGFR1 FKBP11 FYCO1 GALNT12 GAREM2 GATA3 GIPR GPRIN3 GRAMD2B ITK KIF21A KIF22 KIF3A LAT LCK LTBP3 LTBP4 MAP3K12 MGAT4A MLLT6 NAP1L4
NMT2 NPTXR OTUD7B PDE4D PIK3R1 PLCG1 PLEKHA5 PLEKHG4 PRKCH PRKCQ RALGDS RASA3 RASGRP1 RIC8B RNF125 ROBO3 RORA SEMA4C SFXN1 SIGIRR SLFN12 SLFN12L SMG6 SPEF2 SPOCK2
STAT4 SUN2 SV2A TBC1D10A TC2N THRA TMEM120B TNFAIP3 TNIK TRAF1 TSHZ1 TTC39B ULK3 WNT10B ZAP70 ZCCHC14 ZFYVE28 ZNF831 ZSWIM5
